Phenotype: epidermis development
Species: Danio rerio
Database: ZFIN single-gene phenotypes, by affected structure or process
Description: The process whose specific outcome is the progression of the epidermis over time, from its formation to the mature structure. The epidermis is the outer epithelial layer of an animal, it may be a single layer that produces an extracellular material (e.g. the cuticle of arthropods) or a complex stratified squamous epithelium, as in the case of many vertebrate species.
Identifier: GO:0008544
Parent terms: is a tissue development; is a animal gross anatomical part developmental process
Child terms with annotated genes: epidermal cell differentiation (38); epidermis morphogenesis (3)
Aspect: biological process

Genes whose perturbation gives this phenotype (2):
- atp1b1a (ATPase Na+/K+ transporting subunit beta 1a): (disrupted) atp1b1a<m14/m14> (AB) ZDB-PUB-080327-1
- spint1a (serine peptidase inhibitor, Kunitz type 1 a): (disrupted) spint1a<hi2217Tg/hi2217Tg> (AB) ZDB-PUB-070924-4; (disrupted) WT + MO1-spint1a ZDB-PUB-070907-19; (disrupted) spint1a<hi2217Tg/hi2217Tg> ZDB-PUB-070907-19; 1 more

Further genes annotated to more specific terms (40):
- abca12 (ATP binding cassette subfamily A member 12)
- bmp7a (bone morphogenetic protein 7a)
- cacna1da (calcium voltage-gated channel subunit alpha1 Da)
- capn12 (calpain 12)
- cdh23 (cadherin related 23)
- emx2 (empty spiracles homeobox 2)
- foxi3a (forkhead box I3a)
- foxi3b (forkhead box I3b)
- hdac3 (histone deacetylase 3)
- insm1a (INSM transcriptional repressor 1a)
- itga8 (integrin subunit alpha 8)
- kank3 (KN motif and ankyrin repeat domains 3)
- mib1 (MIB E3 ubiquitin protein ligase 1)
- myo7aa (myosin VIIAa)
- ncoa3 (nuclear receptor coactivator 3)
- ndrg2 (NDRG family member 2)
- pcdh15a (protocadherin-related 15a)
- pho (phoenix)
- prnprs3 (prion protein, related sequence 3)
- s1pr2 (sphingosine-1-phosphate receptor 2)
- slc17a8 (solute carrier family 17 member 8)
- snap29 (synaptosome associated protein 29)
- unm_t30993
- unm_t30994
- unm_t30995
- unm_t30996
- unm_t30997
- unm_t31075
- unm_t31076
- unm_t31077
- unm_t31109
- unm_t31201
- unm_t31202
- unm_t31203
- unm_t31304
- unm_t31305
- unm_t31442
- unm_t31443
- unm_t31444
- unm_t31493
